Organism: Homo sapiens
Source: Human Phenotype Ontology gene annotations

Genes with this phenotype in their diseases (1):
- THSD1 (thrombospondin type 1 domain containing 1): aneurysm, intracranial berry, 12 (OMIM:618734, 1/17)

Phenotype: Internal carotid artery dissection
A separation (dissection) of the layers of the internal carotid artery wall.
Identifier: HP:0012159
Parent terms: is a Carotid artery dissection
